GO term: FHF complex
Species: Mus musculus
Database: Gene Ontology annotations
Description: A protein complex that is composed of AKTIP/FTS, FAM160A2/p107FHIP, and one or more members of the Hook family of proteins, HOOK1, HOOK2, and HOOK3. The complex is thought to promote vesicle trafficking and/or fusion, and associates with the homotypic vesicular sorting complex (the HOPS complex).
Identifier: GO:0070695
Parent terms: is a protein-containing complex; part of cytoplasm
Aspect: cellular component
Evidence codes: IBA biological aspect of ancestor; IEA electronic annotation; ISO sequence orthology; ISS sequence or structural similarity

Genes annotated directly (1):
- Fhip1b (FHF complex subunit HOOK interacting protein 1B): part of, ISS; IBA; ISO

Genes annotated directly: part of, ISS; IEA; ISO (4):
Aktip Hook1 Hook2 Hook3
